Organism: Homo sapiens
Source: DisGeNET, all sources
Class: Neoplastic Process

Score 0.1 to 0.3 (26):
- BRAF (B-Raf proto-oncogene, serine/threonine kinase)
- CTNNB1 (catenin beta 1)
- ERBB2 (erb-b2 receptor tyrosine kinase 2)
- ERBB3 (erb-b2 receptor tyrosine kinase 3)
- FGFR2 (fibroblast growth factor receptor 2)
- MTOR (mechanistic target of rapamycin kinase)
- HRAS (HRas proto-oncogene, GTPase)
- KRAS (KRas proto-oncogene, GTPase)
- MYCN (MYCN proto-oncogene, bHLH transcription factor)
- NFE2L2 (NFE2 like bZIP transcription factor 2)
- NRAS (NRAS proto-oncogene, GTPase)
- PIK3CA (phosphatidylinositol-4,5-bisphosphate 3-kinase catalytic subunit alpha)
- PIK3R1 (phosphoinositide-3-kinase regulatory subunit 1)
- POLE (DNA polymerase epsilon, catalytic subunit)
- PPP2R1A (protein phosphatase 2 scaffold subunit Aalpha)
- MAP2K1 (mitogen-activated protein kinase kinase 1)
- PTEN (phosphatase and tensin homolog)
- RAC1 (Rac family small GTPase 1)
- RHEB (Ras homolog, mTORC1 binding)
- SOS1 (SOS Ras/Rac guanine nucleotide exchange factor 1)
- TP53 (tumor protein p53)
- U2AF1 (U2 small nuclear RNA auxiliary factor 1)
- XPO1 (exportin 1)
- SPOP (speckle type BTB/POZ protein)
- MYCNOS (MYCN opposite strand)
- FBXW7 (F-box and WD repeat domain containing 7)

Disease: Malignant Uterine Corpus Neoplasm
UMLS: C0153574
